Organism: Homo sapiens
Source: HGNC gene groups

Members (4):
ALPG ALPI ALPL ALPP

Gene group: Alkaline phosphatases (ALP)
Alkaline phosphatase ( ALP, ALKP, ALPase, Alk Phos ) ( EC 3.1.3.1 ) is a hydrolase enzyme responsible for removing phosphate groups from many types of molecules, including nucleotides, proteins, and alkaloids. The process of removing the phosphate group is called dephosphorylation. As the name suggests, alkaline phosphatases are most effective in an alkaline environment.
Identifier: HGNC group 1072
Parent terms: subgroup of Phosphatases
